# protein localization to vacuolar membrane

Organism: Homo sapiens
Source: Gene Ontology annotations
Aspect: biological process
Evidence codes: IEA electronic annotation; IMP mutant phenotype

A process in which a protein is transported to, or maintained in, a location within a vacuolar membrane.

Genes annotated directly (1):
- SH3GLB1 (SH3 domain containing GRB2 like, endophilin B1): involved in, IMP PMID:21068542; IEA

Identifier: GO:1903778
Synonyms: protein localisation in vacuolar membrane; protein localisation to vacuolar membrane; protein localization in vacuolar membrane
Parent terms: is a protein localization to membrane; is a protein localization to vacuole
